promethazine
Homo sapiens, DSigDB

Evidence: ChEMBL activity

Targets (4):
- CBX1 (chromobox 1): Potency 39810.7 nM
- DRD1 (dopamine receptor D1): Potency 10000.0 nM
- EHMT2 (euchromatic histone lysine methyltransferase 2): Potency 15003.0 nM
- HTT (huntingtin): Potency 28183.8 nM
